# peripheral nervous system myelin formation

Organism: Bos taurus
Source: Gene Ontology annotations
Aspect: biological process
Evidence codes: IBA biological aspect of ancestor

The process in which the wraps of cell membrane that constitute myelin are laid down around an axon by Schwann cells in the peripheral nervous system.

Genes annotated directly (1):
- NCMAP (non-compact myelin associated protein): involved in, IBA

Identifier: GO:0032290
Synonyms: myelin formation in peripheral nervous system; peripheral nervous system myelin sheath formation
Parent terms: is a myelin assembly; part of myelination in peripheral nervous system
